Organism: Caenorhabditis elegans
Source: WormEnrichr library Coexpression Predicted GO Biological Process 2018
Set type: genes predicted for the term from their co-expression with genes already linked to it

Genes (200):
acl-12 afd-1 ajm-1 alg-2 alx-1 apa-2 apb-1 apl-1 arf-5 ark-1 arl-8 arx-2 arx-4 arx-6 atf-2 atg-5 B0198.3 bar-1 bath-43 C18B12.4 C18B2.4 C32D5.11 cam-1 cas-1 cbp-1
cdc-42 cebp-1 ceh-20 chil-10 cit-1.2 clec-78 clic-1 clp-4 cni-1 coh-1 col-76 col-99 copd-1 crb-1 cri-2 csk-1 cst-1 cup-16 daf-19 dgn-1 dlg-1 dpy-27 dsbn-1 dys-1 eat-17
ebax-1 eef-1A.2 efn-2 egl-27 egl-44 emc-6 eol-1 ero-1 etr-1 exc-7 F18H3.4 F43B10.1 frm-2 ftt-2 gck-4 gei-4 gex-2 gid-2 gob-1 gpb-1 grdn-1 gsp-1 har-1 hbl-1 hch-1
hlb-1 hlh-30 hsp-3 icd-1 ikb-1 ipla-2 jmjd-3.1 klc-2 ksr-1 lat-1 ldb-1 let-526 let-60 lev-8 lgg-2 lgl-1 lin-17 lin-45 lrch-1 lys-7 mab-31 madd-2 madf-2 magi-1 mbk-2
mbl-1 mig-10 mig-15 mig-2 mig-6 mlc-5 moc-1 mop-25.2 mrp-5 mvk-1 myrf-2 nekl-2 nhr-3 nhx-4 nipi-3 parg-2 pdi-2 peb-1 pfn-1 piki-1 pkn-1 pmk-3 ppk-3 pry-1 psd-1
ptrn-1 pyp-1 R03E9.2 rab-1 rab-11.1 rab-14 rab-5 rab-6.1 rab-6.2 rap-2 rbc-1 rei-2 rgl-1 rho-1 rin-1 rme-4 rrc-1 rrf-2 sax-1 scrm-1 sec-15 sec-16A.2 sec-3 sec-61.G sek-1
sft-4 sgt-1 shn-1 siah-1 sid-3 sli-1 smp-1 snf-1 snx-1 snx-27 sor-1 spc-1 sqst-1 stau-1 sup-12 sup-37 syg-1 syg-2 syx-2 T04B8.5 taf-12 tag-123 tag-196 tbc-11 tbc-13
tli-1 tln-1 tmed-10 toca-1 tsp-14 ubc-20 unc-108 unc-33 unc-34 unc-51 unc-53 unc-60 unc-78 unc-84 unc-97 vav-1 vha-10 vhl-1 vps-37 wts-1 Y82E9BR.14 yap-1 zag-1 zfp-1 zoo-1

Gene set: regulation of establishment of protein localization (GO:0070201)
